Transcription factor: HAA1 (Haa1p)
Organism: Saccharomyces cerevisiae
Source: TFLink, small- and large-scale evidence

Targets (585):
URN1, YRF1-5, IZH3, DML1, HMF1, CCW22, FCP1, PUT2, MCM5, ARE1, RGR1, ATP18, GCD6, PDR16, RTC5, TMA10, RPL5, RPL40A, ISF1, PIN4, WHI2, RPS31, CLU1, PHM7, ELP3,
SSN3, EMP70, ARP7, RPL26B, TY2B-LR1, TY1B-GR3, HAS1, NSA1, ARO9, AGC1, SYC1, AIM19, STD1, ECM8, REH1, DMA2, RPS26A, RPL23A, LYS4, GYL1, RHO5, APQ12, TIM8, SPP2, TY2A-F,
RPP2B, PRT1, HSP42, SKG6, SLA2, PSE1, ECM19, OAF3, PDC2, YGP1, CFT1, TY1A-DR2, TY1A-H, COX17, BAR1, RTC3, HTA1, RPD3, TY1A-DR3, ATP5, TRM13, PLB3, ORM2, GAL11, FRS1,
ZDS1, CTT1, TFS1, RNH202, PEX25, PRP8, QCR10, RPS13, TSL1, GRE1, TRE1, FRK1, SWI1, CWP2, TDA6, DBF2, TOM7, YOP1, COX8, ACE2, TAH11, DSS1, HNT1, MRS6, DIP2,
DBP6, CDC14, TOS3, RPL43B, RPL1A, VHR2, ABZ1, RPP1B, SYH1, KIN2, YPK3, BEM3, PCL10, RFC4, OST5, TY2B-GR2, STO1, GUS1, GRX5, RPL36B, TY1A-DR5, UTP9, GLK1, AFT1, DCR2,
PHM8, SSA4, ALO1, ATP11, RPL19A, HAA1, GOR1, LAG2, QCR8, RGI1, SPL2, RAP1, TRM44, GDS1, DPS1, MKK1, RPS16B, NDC1, ITR2, RPS23B, AAD15, RRB1, TFA1, SWA2, VPS16,
NOG1, ATG2, SCH9, MET12, HEL2, GYP6, SQS1, HIR2, SFB2, MSC1, OCT1, ARP6, UIP3, RPS30A, DSD1, PIG2, URA10, PAP2, PRP46, GYP7, KTR7, IZH4, NEW1, RSM19, LAS21,
CUR1, EXO1, ADE16, VAC17, TY2A-OR2, DCI1, FAP1, GZF3, SPT21, SKS1, ATP14, RFA1, TY2B-DR1, MRPL39, RPL16B, APC2, YME1, EPT1, HST1, BRO1, RPL41A, FOL1, RTC6, ICY1, GCR1,
EFR3, RTT10, NTO1, MSN4, RPS28B, SPT5, FKH2, TRM1, STP3, NAB3, SWI5, PHM6, MTH1, ASG1, CKB2, STM1, PDR17, YET3, YCK1, RPS14A, NOP4, SDH3, RPS8A, GCD1, CUP1-2,
SVF1, TRX2, BAT2, TY2A-DR3, PCL5, HSP104, HYP2, SPI1, RPL42A, RPP1A, SPC24, ATP19, RPS22B, HEH2, RNA1, MCH5, GCS1, PDR12, ARC1, BDP1, SSE2, TOM6, NRG1, PRX1, FRT1,
PRP2, RCN1, SRC1, PAU7, ILV2, TY2A-C, TY2A-GR2, GCV2, HSC82, CET1, UFE1, CRP1, NIT1, MSH2, EMW1, SEC21, COP1, BUB3, BUD9, KIN1, ATF1, AEP1, SVL3, SCD5, YSH1,
MKT1, PUT1, ATP15, YTA6, HRK1, PFK27, MNL2, YRF1-7, MGR2, SYM1, RPL6B, HMI1, ARP9, RPL30, ACB1, LOS1, TRX1, TYE7, TPO2, MSA1, VTC1, NDJ1, TY1B-JR2, HFI1, TY2B-OR2,
COQ1, TRE2, MMS22, AAD16, LGE1, GPP2, MYO2, GLN1, RTC4, LDB19, REC114, INM1, RGS2, NUP100, NIP1, NAM7, SNU66, GRS1, RPL43A, TEL1, RRT8, CDC5, TY1B-LR1, MMF1, COX4,
SMC6, MAK5, WRS1, YRF1-4, ATG31, ECL1, SKP2, POP1, SFH1, DCP2, QCR9, COA1, MSC6, TY1A-GR2, PET309, TY1A-LR2, ICT1, MID1, SAP30, ECM22, KSS1, TAF6, MCH4, CLN2, COX5A,
ATP20, ACP1, SST2, RAT1, PMP3, IGD1, AKR1, FLO11, TMA19, MMR1, MAG2, STF2, MTC1, GSY1, KRE6, MIP1, GAS2, DDR2, CNA1, OM14, GSY2, SET1, SMD3, ADI1, CYC1,
MKS1, POM33, ATG33, HSP30, BUD6, AIM17, UBP14, ABP1, RAD27, GAD1, EAP1, CCW12, ERG11, HAT2, CUP1-1, DIG1, TY1A-OR, MET4, TY1A-NL2, RRP6, FAR11, TPA1, NRG2, RIB2, TY1B-PL,
NMA111, TFB2, NMD5, ECM13, YET1, SEN54, EFM6, NOP53, RRG7, YRF1-6, RDL1, DIF1, EMP47, TRM2, EEB1, UBC12, SDH4, NAT1, RPL33B, ADE3, VPS55, CLA4, SRP1, TVP15, MRPL1,
TY1B-OL, NMA1, MDM20, RPS25B, DRS1, SAC1, TY2B-OR1, GRX2, YRO2, SPP382, TY1A-A, ARG82, YET2, RPL40B, HSP31, SEC8, SOD1, WSC3, FYV5, UME6, NOP12, SPC98, PDE1, TEA1, VPS33,
SEC26, MUK1, ODC1, SPO20, SOL4, TPS2, PAM17, GEP3, ALR1, COS8, PRY1, FAA4, MDL1, NOC2, ETT1, RTG1, HSP82, RPS21A, PET127, MOT3, SCM4, GIC2, SEC12, CTR9, NDD1,
TIR1, MSN2, UBX4, SOK2, KEX2, QCR7, NCP1, TY1A-DR1, EAR1, OXA1, GPG1, MRS2, BUD8, SEC63, YCH1, COX9, IRC10, KRE33, NGL2, GPX1, SIP5, TIM50, SNQ2, RPA12, YIP3,
HRP1, APL6, AFT2, ASE1, PDH1, YPC1, TOP1, TY1B-PR2, RPL37B, BFR1, MSC7, CDC60, FHN1, DSN1, ANB1, HOF1, VAS1, HSP26, PTC5, RPS29B, SUR2, CDC39, EXG2, DXO1, SPS100,
NET1, MYO5, TY2A-OR1, RPL14B, STB6, SEC16, RFC1, POR1, TPO3, TIM9, FPR1, AMD1, SKY1, ATG26, PEP5, NIP100, MSP1, ARG4, SNA3, IKI3, PGM2, RPL14A, TAF7, TY1B-DR6, GNT1,
LCB5, ERG28, TY2A-DR2, THI20, RAD23, COX14, GCD11, GRX8, TOS4, OM45, RPL11B, SPT4, FMP48, TMN3, UBP7, TIM11, FRE2, YRF1-3, SAR1, COX7, RRP5, STP4, ERG8, CHA4, TIM44,
SND1, YCF1, TOM71, ATG8, TLD1, SEC65, NOB1, SGO1, DIS3, SNA2
